# monosaccharide binding

Organism: Mus musculus
Source: miEAA, miRPathDB GO Molecular function mature

microRNAs (7):
mmu-miR-141-3p mmu-miR-200a-3p mmu-miR-448-3p mmu-miR-615-5p mmu-miR-669i mmu-miR-669j mmu-miR-878-3p
